microRNA set: RP11-685I11.1
Species: Homo sapiens
Database: miEAA, NPInter mature

microRNAs (1):
hsa-miR-106a-3p
